Organism: Mus musculus
Source: miEAA, miRTarBase mature

microRNAs (5):
- mmu-miR-185-5p
- mmu-miR-1955-3p
- mmu-miR-3473a
- mmu-miR-741-3p
- mmu-miR-882

microRNA set: Lyrm7
